Disease: anogenital venereal wart
Species: Homo sapiens
Database: Rat Genome Database disease ontology annotations
Description: A viral infectious disease that results in infection located in skin of vagina, cervix, uterus, anus, penis, scrotum, mouth, or throat, has material basis in human papillomaviruses (types 6 and 11), which are transmitted by direct contact with the skin during oral, genital, or anal sex with an infected partner. The infection has symptom anogenital warts.
Identifier: DOID:11168
Synonyms: anogenital human papilloma virus infectious disease; anogenital warts; condyloma acuminatum; Condylomata Acuminata; Genital Wart; Genital Warts
Parent terms: is a vaginal disease; is a penile disease; is a anus disease; is a skin papilloma; is a Viral Sexually Transmitted Diseases
Evidence codes: HEP high-throughput expression pattern; IEP expression pattern

Genes annotated directly (28):
- CCL20 (C-C motif chemokine ligand 20): IEP PMID:17545018
- CD8A (CD8 subunit alpha): HEP PMID:25774455
- CTLA4 (cytotoxic T-lymphocyte associated protein 4): IEP PMID:23754510
- FOXP3 (forkhead box P3): IEP PMID:23754510
- IFNA6 (interferon alpha 6): treatment, IEP PMID:25774455
- IL10 (interleukin 10): IEP PMID:23754510
- IL12B (interleukin 12B): IEP PMID:23754510 | treatment, IEP PMID:16114559
- IL2 (interleukin 2): IEP PMID:23754510
- IL21 (interleukin 21): IEP PMID:31414711
- IL4 (interleukin 4): IEP PMID:23754510 | treatment, IEP PMID:16114559
- IL6 (interleukin 6): IEP PMID:23754510
- KLRK1 (killer cell lectin like receptor K1): IEP PMID:23754510
- MAPK8 (mitogen-activated protein kinase 8): treatment, HEP PMID:25774455
- MYD88 (MYD88 innate immune signal transduction adaptor): IEP PMID:23754510
- NCR1 (natural cytotoxicity triggering receptor 1): IEP PMID:23754510
- PDCD1 (programmed cell death 1): IEP PMID:23754510
- PTPN11 (protein tyrosine phosphatase non-receptor type 11): IEP PMID:18543080
- PTPN6 (protein tyrosine phosphatase non-receptor type 6): IEP PMID:18543080
- SERPINF1 (serpin family F member 1): disease progression, IEP PMID:23569025
- TGFB1 (transforming growth factor beta 1): IEP PMID:23754510
- TLR2 (toll like receptor 2): IEP PMID:23754510
- TLR3 (toll like receptor 3): IEP PMID:23754510
- TLR4 (toll like receptor 4): IEP PMID:23754510
- TLR7 (toll like receptor 7): IEP PMID:23754510
- TLR8 (toll like receptor 8): IEP PMID:23754510
- TLR9 (toll like receptor 9): IEP PMID:23754510
- TNF (tumor necrosis factor): IEP PMID:23754510
- TNFRSF18 (TNF receptor superfamily member 18): IEP PMID:23754510
